GO term: GTP metabolic process
Species: Macaca mulatta
Database: Gene Ontology annotations
Description: The chemical reactions and pathways involving GTP, guanosine triphosphate.
Identifier: GO:0046039
Synonyms: GTP metabolism
Parent terms: is a nucleoside triphosphate metabolic process; is a purine ribonucleotide metabolic process; is a purine ribonucleoside triphosphate metabolic process
Child terms with annotated genes: GTP biosynthetic process (12)
Aspect: biological process
Evidence codes: IEA electronic annotation

Genes annotated directly: involved in, IEA (12):
- ENTPD7 (ectonucleoside triphosphate diphosphohydrolase 7)
- RAB23 (RAB23, member RAS oncogene family)
- AMPD2 (adenosine monophosphate deaminase 2)
- LRRK2 (leucine rich repeat kinase 2)
- GIMAP7 (GTPase, IMAP family member 7)
- GNAI3 (G protein subunit alpha i3)
- RHOQ (ras homolog family member Q)
- AK4 (adenylate kinase 4)
- AK3 (adenylate kinase 3)
- OPA1 (OPA1 mitochondrial dynamin like GTPase)
- MFN1 (mitofusin 1)
- AMPD3 (adenosine monophosphate deaminase 3)

Further genes annotated to more specific terms (12):
DECR2, IMPDH1, IMPDH2, LOC698764, NME1, NME2, NME3, NME4, NME5, NME6, NME7, NME9
